Gene set: excitability
Species: Homo sapiens
Database: Harmonizome dataset GeneRIF Biological Term Annotations
Set type: biological term
Association: gene-biological term associations from literature-supported statements describing functions of genes
Measurement: association by literature curation

Genes (79):
- NTS (neurotensin)
- KCNMB4 (potassium calcium-activated channel subfamily M regulatory beta subunit 4)
- FECH (ferrochelatase)
- KCNS3 (potassium voltage-gated channel modifier subfamily S member 3)
- KCND2 (potassium voltage-gated channel subfamily D member 2)
- GABRE (gamma-aminobutyric acid type A receptor subunit epsilon)
- KCND3 (potassium voltage-gated channel subfamily D member 3)
- APOE (apolipoprotein E)
- APP (amyloid beta precursor protein)
- EGFR (epidermal growth factor receptor)
- SOD1 (superoxide dismutase 1)
- ADRA1A (adrenoceptor alpha 1A)
- TPCN1 (two pore segment channel 1)
- AQP4 (aquaporin 4)
- SLC6A4 (solute carrier family 6 member 4)
- INSR (insulin receptor)
- KCNC3 (potassium voltage-gated channel subfamily C member 3)
- KCNA3 (potassium voltage-gated channel subfamily A member 3)
- IL1B (interleukin 1 beta)
- CCK (cholecystokinin)
- AKT1 (AKT serine/threonine kinase 1)
- KCNJ10 (potassium inwardly rectifying channel subfamily J member 10)
- TRPV1 (transient receptor potential cation channel subfamily V member 1)
- SCN2A (sodium voltage-gated channel alpha subunit 2)
- DRD2 (dopamine receptor D2)
- CACNA1G (calcium voltage-gated channel subunit alpha1 G)
- SCN1B (sodium voltage-gated channel beta subunit 1)
- CTTN (cortactin)
- CLCN2 (chloride voltage-gated channel 2)
- DLG4 (discs large MAGUK scaffold protein 4)
- KLHL1 (kelch like family member 1)
- GABRA4 (gamma-aminobutyric acid type A receptor subunit alpha4)
- KCNA1 (potassium voltage-gated channel subfamily A member 1)
- KCNK18 (potassium two pore domain channel subfamily K member 18)
- CACNA1I (calcium voltage-gated channel subunit alpha1 I)
- ARX (aristaless related homeobox)
- PXK (PX domain containing serine/threonine kinase like)
- LEP (leptin)
- CAMK2B (calcium/calmodulin dependent protein kinase II beta)
- KCNB2 (potassium voltage-gated channel subfamily B member 2)
- KCNK1 (potassium two pore domain channel subfamily K member 1)
- FGF14 (fibroblast growth factor 14)
- KCNJ2 (potassium inwardly rectifying channel subfamily J member 2)
- GPR35 (G protein-coupled receptor 35)
- SCN8A (sodium voltage-gated channel alpha subunit 8)
- CALB2 (calbindin 2)
- CACNA1A (calcium voltage-gated channel subunit alpha1 A)
- KCNJ4 (potassium inwardly rectifying channel subfamily J member 4)
- PRKG1 (protein kinase cGMP-dependent 1)
- NPY (neuropeptide Y)
- NRG1 (neuregulin 1)
- SGK2 (serum/glucocorticoid regulated kinase 2)
- PSEN1 (presenilin 1)
- KCNK13 (potassium two pore domain channel subfamily K member 13)
- KCNH2 (potassium voltage-gated channel subfamily H member 2)
- SGK1 (serum/glucocorticoid regulated kinase 1)
- SRC (SRC proto-oncogene, non-receptor tyrosine kinase)
- ESR1 (estrogen receptor 1)
- ESR2 (estrogen receptor 2)
- SCN5A (sodium voltage-gated channel alpha subunit 5)
- CNTNAP2 (contactin associated protein 2)
- KCNE1 (potassium voltage-gated channel subfamily E regulatory subunit 1)
- CLN3 (CLN3 lysosomal/endosomal transmembrane protein, battenin)
- KCNMA1 (potassium calcium-activated channel subfamily M alpha 1)
- CACNA1H (calcium voltage-gated channel subunit alpha1 H)
- GRM1 (glutamate metabotropic receptor 1)
- KCNK12 (potassium two pore domain channel subfamily K member 12)
- STX1A (syntaxin 1A)
- ANK3 (ankyrin 3)
- SCN9A (sodium voltage-gated channel alpha subunit 9)
- DRD4 (dopamine receptor D4)
- KCNA4 (potassium voltage-gated channel subfamily A member 4)
- KCNB1 (potassium voltage-gated channel subfamily B member 1)
- BDNF (brain derived neurotrophic factor)
- KCNQ2 (potassium voltage-gated channel subfamily Q member 2)
- SIGMAR1 (sigma receptor chaperone 1)
- GPD1L (glycerol-3-phosphate dehydrogenase 1 like)
- WEE1 (WEE1 G2 checkpoint kinase)
- SGK3 (serum/glucocorticoid regulated kinase family member 3)
